microRNA set: Tmco3
Species: Mus musculus
Database: miEAA, miRTarBase mature

microRNAs (15):
mmu-miR-1188-5p mmu-miR-1195 mmu-miR-139-5p mmu-miR-208a-3p mmu-miR-208b-3p mmu-miR-24-3p mmu-miR-3089-5p mmu-miR-3106-5p mmu-miR-466b-3p mmu-miR-466c-3p mmu-miR-466l-3p mmu-miR-466p-3p mmu-miR-493-3p mmu-miR-499-5p mmu-miR-546
